GO term: meiotic nuclear membrane microtubule tethering complex
Species: Caenorhabditis elegans
Database: Gene Ontology annotations
Description: A nuclear membrane protein complex which connects the nuclear outer and inner membranes together, and links links the nuclear lumen to cytoplasmic microtubules during meiosis.
Identifier: GO:0034993
Synonyms: LINC complex; LInker of Nucleoskeleton and Cytoskeleton complex; SUN-KASH complex
Parent terms: is a nuclear membrane microtubule tethering complex; part of microtubule organizing center attachment site
Aspect: cellular component
Evidence codes: IBA biological aspect of ancestor; IPI physical interaction

Genes annotated directly (3):
- sun-1 (Sun domain-containing protein 1): part of, IBA
- unc-83 (KASH domain-containing protein;Nuclear migration protein unc-83): part of, IPI PMID:16481402
- unc-84 (Nuclear migration and anchoring protein unc-84): part of, IPI PMID:16481402; IBA
